Organism: Schizosaccharomyces pombe
Source: Gene Ontology annotations
Aspect: biological process
Evidence codes: IBA biological aspect of ancestor

Genes annotated directly (1):
- stt3 (oligosaccharyltransferase subunit Stt3): involved in, IBA

Further genes annotated to more specific terms (127):
- pli1 (SUMO E3 ligase Pli1)
- ddb1 (protein Ddb1)
- ubc8 (ubiquitin conjugating enzyme Ubc8)
- cdt2 (WD repeat protein Cdt2)
- csn5 (COP9/signalosome complex protease subunit Csn5)
- rhp18 (postreplication repair E3 ubiquitin-protein ligase)
- cut20 (anaphase-promoting complex platform subcomplex scaffold WD repeat subunit Apc4/Cut20)
- mpe1 (RBBP6 family ubiquitin-protein ligase E3)
- ubp12 (CSN-associated deubiquitinating enzyme Ubp12)
- ubr11 (ubiquitin-protein ligase E3 Ubr11)
- slx8 (SUMO-targeted ubiquitin-protein ligase E3 Slx8)
- ubp3 (ubiquitin hydrolase Ubp3)
- cut9 (anaphase-promoting complex TPR lobe subcomplex subunit Cut9/Apc6)
- pof13 (F-box protein Pof13)
- cyp8 (cyclophilin family peptidyl-prolyl cis-trans isomerase Cyp8)
- cps3 (zinc finger protein Cps3)
- knd1 (cullin-associated NEDD8-dissociated protein 1)
- ubc13 (ubiquitin-conjugating enzyme Ubc13)
- uba42 (thiosulfate sulfurtransferase)
- mug30 (ubiquitin-protein ligase E3)
- brl1 (histone H2B-K119 ubiquitin ligase complex (HULC) subunit, ubiquitin-protein ligase E3 Brl1)
- uba3 (NEDD8-activating enzyme uba3)
- ubp9 (ubiquitin hydrolase Ubp9)
- ubp1 (ubiquitin hydrolase Ubp1)
- ubi5 (ubiquitin-40S ribosomal protein S31 fusion protein)
- SPOM_SPAC2F3.16 (ubiquitin-protein ligase E3)
- dsc3 (protein dsc3)
- ned8 (ubiquitin-like protein modifier for cullin Ned8)
- ubc12 (NEDD8-conjugating enzyme Ubc12)
- hul5 (ubiquitin-protein ligase E3)
- ubp14 (ubiquitin hydrolase Ubp14)
- pub1 (HECT-type ubiquitin-protein ligase E3 Pub1)
- ubp6 (ubiquitin hydrolase Ubp6)
- nep2 (NEDD8 protease Nep2)
- pub2 (HECT-type ubiquitin-protein ligase E3 Pub2)
- btb2 (BTB/POZ family ubiquitin-type ligase substrate adaptor Btb2)
- gid2 (ubiquitin-protein ligase E3)
- nuc2 (anaphase-promoting complex TPR lobe subcomplex subunit Apc3)
- doa10 (ubiquitin ligase Doa10)
- dsc1 (ubiquitin-protein ligase E3)
- hel2 (ubiquitin-protein ligase E3)
- irc20 (ATP-dependent DNA helicase)
- ubp8 (SAGA complex ubiquitin Ubp8)
- nse2 (Smc5-6 complex non-SMC SUMO ligase subunit Nse2)
- SPOM_SPAC12B10.01C (ubiquitin-protein ligase E3)
- csn1 (COP9/signalosome complex subunit Csn1)
- ptr1 (E3 ubiquitin-protein ligase)
- apc11 (anaphase-promoting complex ubiquitin -protein ligase E3 subunit Apc11)
- ubi3 (ubiquitin-40S ribosomal protein S31 fusion protein)
- dsc2 (Dsc E3 ligase complex subunit Dsc2)
- ulp2 (SUMO deconjugating cysteine peptidase Ulp2)
- csn2 (COP9/signalosome complex subunit Csn2)
- ufd2 (ubiquitin-protein ligase E4)
- atg7 (activating enzyme Atg7p)
- atg10 (autophagy C terminal domain family protein)
- ubp5 (ubiquitin hydrolase Ubp5)
- rbx1 (SCF ubiquitin ligase complex subunit Rbx1)
- hus5 (small ubiquitin-like modifier-conjugating enzyme Hus5)
- dbl4 (ubiquitin-protein ligase)
- cul1 (cullin 1)
- pex12 (ubiquitin-protein ligase E3)
- pas4 (peroxin pas4)
- pub3 (HECT-type ubiquitin-protein ligase Pub3)
- ubc11 (ubiquitin-conjugating enzyme E2-C Ubc11)
- cul4 (CLRC complex subunit, cullin 4)
- cut23 (anaphase-promoting complex TPR lobe subcomplex subunit Apc8)
- ipa1 (mRNA processing protein)
- rkr1 (ubiquitin-protein ligase E3)
- ubr1 (N-end-recognizing protein, UBR ubiquitin-protein ligase E3 Ubr1)
- gid9 (ubiquitin ligase complex subunit)
- prp19 (E3 ubiquitin-protein ligase PRP19)
- csn4 (COP9/signalosome complex subunit Csn4)
- dsc4 (DSC E3 ubiquitin ligase complex subunit Dsc4)
- rad31 (E1 ubiquitin-activating protein Rad31)
- rad8 (ATP-dependent chromatin remodeller/ubiquitin-protein ligase E3 Rad8)
- pmt3 (small ubiquitin-like modifier pmt3)
- csn3 (COP9/signalosome complex subunit Csn3)
- ubc4 (ubiquitin-conjugating enzyme Ubc4)
- csn71 (COP9/signalosome complex subunit 7a)
- urm1 (ubiquitin-like protein modifier Urm1)
- uch2 (ubiquitin hydrolase Uch2)
- ubc6 (ubiquitin conjugating enzyme Ubc6)
- uch1 (ubiquitin hydrolase Uch1)
- ckn1 (DNA repair ERCC8 family protein ckn1)
- ubp15 (ubiquitin hydrolase Ubp15)
- brl2 (histone H2B-K119 ubiquitin ligase complex (HULC) subunit, ubiquitin-protein ligase E3 Brl2)
- uba5 (NEDD8-activating enzyme uba5)
- sst2 (AMSH-like ubiquitin-specific protease)
- ulp1 (SUMO deconjugating enzyme Ulp1)
- wss2 (ubiquitin/metalloprotease fusion protein)
- ubc16 (ubiquitin conjugating enzyme Ubc16)
- ubi2 (ubiquitin-60S ribosomal protein L40 fusion protein)
- ubp16 (ubiquitin hydrolase Ubp16)
- SPOM_SPAC16E8.13 (ubiquitin-protein ligase E3)
- nep1 (NEDD8 protease Nep1)
- btb3 (ubiquitin ligase Btb3)
- ubp11 (ubiquitin hydrolase Ubp11)
- ubc7 (ubiquitin-conjugating enzyme Ubc7)
- ubc1 (ubiquitin conjugating enzyme Ubc1)
- rfp1 (SUMO-targeted ubiquitin-protein ligase subunit Rfp1)
- ubp2 (ubiquitin hydrolase Ubp2)
- rfp2 (SUMO-targeted ubiquitin-protein ligase subunit Rfp2)
- cut4 (anaphase-promoting complex platform subcomplex scaffold subunit Apc1)
- rhp6 (ubiquitin-conjugating enzyme E2 2)
- fbh1 (DNA helicase I, ubiquitin ligase F-box adaptor Fbh1)
- mms2 (ubiquitin-conjugating enzyme Mms2)
- ubc14 (ubiquitin conjugating enzyme Ubc14)
- ubi1 (ubiquitin-60S ribosomal protein L40 fusion protein)
- SPOM_SPBC32F12.07C (MARCH family ubiquitin-protein ligase E3)
- ubp4 (ubiquitin hydrolase Ubp4)
- apc5 (anaphase-promoting complex platform subcomplex scaffold TPR subunit Apc5)
- itt1 (ubiquitin-protein ligase E3)
- ubp7 (ubiquitin hydrolase Ubp7)
- SPOM_SPCC1739.01 (zf-CCCH type zinc finger protein)
- pib1 (ubiquitin-protein ligase E/phosphatidylinositol(3)-phosphate binding protein)
- ctu2 (cytosolic thiouridylase subunit Ctu2)
- ubi4 (ubiquitin)
- ubc15 (ubiquitin-conjugating enzyme Ubc15)
- ctu1 (cytosolic thiouridylase subunit Ctu1)
- uba2 (SUMO E1-like activator enzyme Uba2)
- ubp10 (ubiquitin C-terminal hydrolase Ubp10)
- pof15 (F-box protein)
- btb1 (BTB/POZ family ubiquitin-type ligase substrate adaptor Btb1)
- cul3 (cullin 3)
- apc2 (anaphase-promoting complex cullin family subunit Apc2)
- uba1 (ubiquitin-activating enzyme E1)
- hrd1 (synviolin family ubiquitin-protein ligase Hrd1)

GO term: post-translational protein modification
The process of covalently altering one or more amino acids in a protein after the protein has been completely translated and released from the ribosome.
Identifier: GO:0043687
Synonyms: post-translational amino acid modification; post-translational modification; posttranslational amino acid modification; posttranslational modification; posttranslational protein modification; PTM
Parent terms: is a protein modification process
Child terms with annotated genes: protein modification by small protein conjugation or removal (127)
